# enoyl-[acyl-carrier-protein] reductase (NADPH) activity

Organism: Saccharomyces cerevisiae S288C
Source: Gene Ontology annotations
Aspect: molecular function
Evidence codes: IDA direct assay; IEA electronic annotation; IMP mutant phenotype; RCA reviewed computational analysis

Catalysis of the reaction: a 2,3-saturated acyl-[ACP] + NADP+ = a (2E)-enoyl-[ACP] + H+ + NADPH.

Genes annotated directly (2):
- ETR1 (enoyl-): enables, IDA PMID:11509667; IEA
- FAS1 (tetrafunctional fatty acid synthase subunit FAS1): enables, IMP PMID:1100391; IDA PMID:374077; RCA (part of fatty acid elongation; occurs in cytosol; has input (3R)-3-hydroxyacyl-[acyl-carrier-protein]; has output water; has output acyl-[acyl-carrier protein]); RCA (part of fatty acid biosynthetic process; occurs in cytosol; has input hydron; has input information biomacromolecule; has input NADPH(4-))

Identifier: GO:0141148
Parent terms: is a enoyl-[acyl-carrier-protein] reductase [NAD(P)H] activity
